Organism: Drosophila melanogaster
Source: FlyEnrichr library GO Biological Process 2018
Set type: genes annotated to a Gene Ontology biological process

Genes (24):
CSN5, Glys, Nprl2, gig, Lerp, nero, Traf6, Tsc1, Dcp-1, vih, PEK, Nprl3, sima, S6k, Lsd-1, bsk, Utx, hep, Akh, foxo, Atg1, Toll-7, Tailor, Glyp

Set: positive regulation of cellular catabolic process (GO:0031331)
